Organism: Homo sapiens
Source: MSigDB 2026.2.Hs, GO biological process

Members (23):
NDE1, NIN, SYNE2, PKHD1, GPSM2, INTS13, SYNE1, EZR, MISP, DLGAP5, TMEM201, AKAP9, KIF5B, NDEL1, DLG1, TBCCD1, CEP83, SUN1, SPOUT1, BICD2, RANBP2, PAFAH1B1, SUN2

Gene list: GOBP_MICROTUBULE_ORGANIZING_CENTER_LOCALIZATION
microtubule organizing center localization
Exact source: GO:0061842
